Organism: Mus musculus
Source: Rat Genome Database disease ontology annotations
Evidence codes: IEP expression pattern; IMP mutant phenotype; ISO sequence orthology

Genes annotated directly (8):
- Ache (acetylcholinesterase): ISO PMID:21921108
- Ada (adenosine deaminase): ISO PMID:21320715
- Bche (butyrylcholinesterase): ISO PMID:21921108
- F2 (coagulation factor II): ISO PMID:18171258 | severity, ISO PMID:20002620
- Il1b (interleukin 1 beta): IEP PMID:22323544
- Mbl2 (mannose-binding lectin (protein C) 2): severity, ISO PMID:19330263
- Tlr2 (toll-like receptor 2): IMP PMID:19635914
- Tlr4 (toll-like receptor 4): IMP PMID:16428731; IMP PMID:19635914

Disease: leptospirosis
A primary bacterial infectious disease that involves systemic infection, has material basis in Leptospira, which is transmitted by contact with water, food, or soil containing urine from the infected animals. The infection has symptom jaundice, has symptom chills, has symptom fever, has symptom muscle pain, and has symptom hepatomegaly.
Identifier: DOID:2297
Synonyms: cane cutter fever; Fort Bragg fever; leptospira canicola infection; leptospira canicola infections; leptospiroses; leptospirosis canicola
Parent terms: is a primary bacterial infectious disease; is a Spirochaetales Infections; is a Gram-Negative Bacterial Infections
